Organism: Homo sapiens
Source: DGIdb

Targets (17):
- NOS1 (nitric oxide synthase 1): NCI
- CYP19A1 (cytochrome P450 family 19 subfamily A member 1): NCI
- FGF2 (fibroblast growth factor 2): NCI
- BIRC5 (baculoviral IAP repeat containing 5): NCI
- ERBB2 (erb-b2 receptor tyrosine kinase 2): NCI
- BCL2 (BCL2 apoptosis regulator): NCI
- PIK3CB (phosphatidylinositol-4,5-bisphosphate 3-kinase catalytic subunit beta): NCI
- CD63 (CD63 molecule): NCI
- NFE2L2 (NFE2 like bZIP transcription factor 2): NCI
- GGT1 (gamma-glutamyltransferase 1): NCI
- PIK3CA (phosphatidylinositol-4,5-bisphosphate 3-kinase catalytic subunit alpha): NCI
- AKR1C3 (aldo-keto reductase family 1 member C3): NCI
- HPGD (15-hydroxyprostaglandin dehydrogenase): NCI
- CYP2E1 (cytochrome P450 family 2 subfamily E member 1): NCI
- BGLAP (bone gamma-carboxyglutamate protein): NCI
- GDF15 (growth differentiation factor 15): NCI
- APC (APC regulator of Wnt signaling pathway): NCI

Compound: NONSTEROIDAL ANTIINFLAMMATORY DRUG
